Organism: Homo sapiens
Source: miEAA, miRWalk GO mature

microRNAs (39):
- hsa-miR-215-5p
- hsa-miR-27b-3p
- hsa-miR-1180-3p
- hsa-miR-877-3p
- hsa-miR-328-3p
- hsa-miR-449a
- hsa-miR-26a-5p
- hsa-miR-192-5p
- hsa-miR-17-5p
- hsa-miR-181c-5p
- hsa-miR-132-3p
- hsa-miR-34a-5p
- hsa-miR-671-5p
- hsa-miR-216a-5p
- hsa-miR-615-3p
- hsa-miR-449b-5p
- hsa-miR-1-3p
- hsa-miR-331-3p
- hsa-let-7b-5p
- hsa-let-7c-5p
- hsa-miR-128-3p
- hsa-miR-217-5p
- hsa-miR-18a-3p
- hsa-miR-23a-3p
- hsa-miR-425-5p
- hsa-miR-138-5p
- hsa-miR-98-5p
- hsa-miR-124-3p
- hsa-miR-484
- hsa-miR-199a-5p
- hsa-miR-181a-5p
- hsa-miR-93-5p
- hsa-miR-10a-5p
- hsa-miR-424-5p
- hsa-miR-760
- hsa-miR-7-5p
- hsa-let-7a-5p
- hsa-miR-181b-5p
- hsa-miR-9-5p

microRNA set: GO0000183 chromatin silencing at rdna
